Organism: Drosophila melanogaster
Source: FlyBase gene groups

Er membrane protein complexes (EMPC) (10):
EMC1 EMC8-9 EMC6 EMC2A EMC4 EMC3 EMC2B EMC10 EMC7 EMC5

Mitochondrial protein transport system (MPT) (41):
Tom40, Mulk, Tim8, CG11779, CG8004, ttm50, Roe1, CG4520, ttm2, CG1724, Tim13, Tim17b2, Tom20, CG7382, Tim9b, CG34132, tomboy40, Tom7, CG14270, Tim17b, CG31229, Tim9a, Tim23, CG32267, Tim17a2,
Tom70, Tim17a1, mge, blp, CG7394, Tim10, CG34200, Tim17b1, CG7639, CG9393, tomboy20, ttm3, CG5662, CG1409, CG6878, Hsc70-5

Protein-transporting atpases (PTA) (3):
- Bcs1 (Bcs1 chaperone)
- Hsc70-5 (Heat shock protein 70 cognate 5)
- Hsc70-3 (Heat shock protein 70 cognate 3)

Peroxisomal targeting system (PTS) (12):
Pex1, Pex10, Pex12, Pex13, Pex14, Pex16, Pex19, Pex2, Pex3, Pex5, Pex6, Pex7

General secretory pathway family (SEC-PF) (9):
- CG8860 (uncharacterized protein)
- Sec61gamma (Sec61 gamma subunit)
- Trp1 (Translocation protein 1)
- TRAM (TRAM)
- CG13426 (uncharacterized protein)
- Sec63 (Secretory 63)
- Sec61alpha (Sec61 alpha subunit)
- Tapdelta (Translocon-associated protein delta)
- Sec61beta (Sec61 beta subunit)

Gene group: Protein translocases (PTMI)
Identifier: FBgg0001932
Parent terms: subgroup of Transmembrane transporters (TMT)
Child terms with annotated genes: Er membrane protein complexes (EMPC) (10); Mitochondrial protein transport system (MPT) (41); Protein-transporting atpases (PTA) (3); Peroxisomal targeting system (PTS) (12); General secretory pathway family (SEC-PF) (9)
